Organism: Saccharomyces cerevisiae
Source: YeastEnrichr library GO Biological Process 2018
Set type: genes annotated to a Gene Ontology biological process

Genes (15):
SIR4, SIR2, ESC1, MLP2, NUP170, NUP116, NUP133, NUP60, MLP1, NUP100, NUP145, SIR3, NUP84, NUP120, MPS3

Gene list: telomere localization (GO:0034397)
